Transcription factor: ZNF69 (zinc finger protein 69)
Species: Homo sapiens
Database: ChEA3 tissue library, circulatory
Content: genes co-expressed with the factor in samples of this tissue

Co-expressed genes (300):
ST6GALNAC5, RP11-296O14.2, ITGA4, STXBP5L, SLC22A3, SOD2P1, ZNF484, EGFEM1P, SCN2A, MANBA, HOXD13, POGLUT1, COQ10BP2, XRCC4, HOXC11, CAMK2A, HOXA13, RP11-1J11.1, TRHDE, RPL12P20, TSTD2, HSPA8P4, ITM2BP1, CYP20A1, LRP1B,
TTLL7, XYLT1, LIMCH1, PTPRN, ARSI, GABRA5, RPL7L1P9, STK32A, BRINP3, CTD-2110K23.1, ZNF616, ZNF420, ZNF737, SOX1, NALCN, NOTCH2, BTBD8, AC013264.1, GABRQ, RP11-176H8.1, AF224669.3, SNX25, PITX2, CADPS, CTD-2269E23.4,
DPP10, RP11-10G15.4, ACTG1P18, POU3F2, KRT19P2, RPL5P16, SYDE2, HPS5, RP11-444E17.6, PHKA1, PABPC4L, RP11-588D3.1, IFNE, ZNF429, LMNTD1, STRA6, GNE, SDR42E1, RP11-545M17.2, KRT8P46, ADAMTS16, RP3-403A15.5, RPL36AP41, COL11A1, DSE,
AC004945.1, SHC3, CTD-3105H18.18, ZNF559-ZNF177, PSMA2P2, RP11-1415C14.4, SPICE1, NEO1, SLC22A25, GRM4, CTD-2278B20.1, RP11-805L22.2, LYPLAL1, SCAPER, VCAN, NDE1P2, LRRC37A7P, RP11-208G20.3, ZNF365, RP11-170N16.2, RP1-274L7.4, AASDH, RPL12P21, AGBL1, SLC13A4,
ZNF876P, RASL10B, SLCO1A2, ITIH1, KIF26B, RPL27AP5, GLS, RP11-491H9.3, PCNAP1, ZNF491, TXNP5, SRP72P2, RPL23AP52, TENM4, TCERG1L, TXNP4, RPL30P4, CTC-327F10.1, DNAAF6, SEPTIN7P8, PARG, ZNF699, CHCHD4P5, BMS1P2, LAMC2,
SNAI3, H3P26, CCDC144CP, RP11-956A19.1, ONECUT2, KCTD16, MSS51, GBP6, HYAL4, RP11-467I20.3, RPL23AP28, RP11-550C4.4, RP1-76C18.1, RPL9P2, RP11-402L5.2, GAPDHP39, YIPF5, RPL35P4, LRRC37A5P, RP11-267J23.4, DLEC1P1, NECTIN4, ZNF454, EIF1P7, PEX2,
TMPRSS12, TBC1D32, IGSF1, C16orf82, RP11-253E3.1, RPL21P106, TRNT1, KLHL27, CLTCL1, KCNH5, RALGAPA1P1, ZNF461, EEF1B2P7, NBPF26, AC007312.3, ZNF542P, USP9YP4, CTB-20D2.1, DET1, RP11-1396O13.2, RP11-508N12.3, LRRC37A9P, RP11-506B6.7, KCNG1, PTMAP4,
CTD-2017C7.3, NBPF20, LRRC37A15P, AC008753.3, ZNF805, HSP90AB7P, VPS50, MMP13, ZNF808, PLA2G4E, RADX, ANKMY2, ZNF525, RPS23P7, RP11-483G21.3, RPL8P2, HTR7, RP11-1099M24.8, SLC12A3, ABCA17P, RPL21P11, GNRHR, RP11-299A16.1, RP11-407P2.1, RPL9P3,
RPL23AP15, NBEAL1, RPL29P11, UBA6, DAPL1, CDH11, ELOBP3, ERGIC2, NSL1, TEX11, FMO9P, BLZF2P, RP11-198M15.1, RP11-864G5.1, ATP5MGP4, PRICKLE2, INSL4, HOXD10, RP11-49I11.3, RP11-231C14.5, ZNF564, DOP1A, ZNF460, LINC01347, OMA1,
RPL7P45, PRDX3P4, RPS27P29, PON1, SMAD7, DCLK2, GLRA3, TSGA13, RP11-255H23.2, CALM2P3, AC096664.1, ZNF816, RP13-585F24.1, RP1-182O16.1, RPL9P30, CFAP299, LDHC, RP11-435I3.1, AP3M2, CTD-2666L21.1, PARGP1, GALNT18, PTMAP2, XYLT2, DMBX1,
NDST3, LMBRD2, POU5F1P5, CTC-454I21.3, SAXO2, P2RX1, RP11-175P13.3, IL23R, SERPINB7, AP5M1, IARS2P1, NBPF14, GPX2, RP11-220D10.1, ZFP37, CTD-2542C24.2, RPS23P10, RP11-571F15.3, ZNF850, ABTB3, COX6B2, AC006994.1, OR7A5, KRTAP19-8, RPL21P8,
RPL21P67, RPS20P14, TPM3P8, TIMM10B, LRRC37A11P, RP11-16F15.2, RP11-613M5.2, TADA1, KIAA0586, RPSAP21, CDHR5, RPL36AP40, IQCH, WSCD2, SLFN14, ZNF248, CERKL, PCDHB9, RP11-820K3.2, RGS21, NBPF25P, SLC36A3, ZNF877P, ZRANB3, ZNF573
